Organism: Homo sapiens
Source: Probes & Drugs

Targets (10):
- TAS1R3 (taste 1 receptor member 3): biochemical pActivity 4.16
- IMPDH1 (inosine monophosphate dehydrogenase 1): biochemical pActivity 6.6
- ADSS2 (adenylosuccinate synthase 2): inhibitor
- LACZ: inhibitor
- IMPDH2 (inosine monophosphate dehydrogenase 2): biochemical pActivity 6.6
- GMPR2 (guanosine monophosphate reductase 2): substrate; covalent
- HPRT1 (hypoxanthine phosphoribosyltransferase 1): biochemical pActivity 5.27
- TAS1R1 (taste 1 receptor member 1): biochemical pActivity 4.16
- PYGM (glycogen phosphorylase, muscle associated): inhibitor
- RECQL (RecQ like helicase): biochemical pActivity 5.4

Compound: Inosinic Acid
